GO term: TORC1 complex
Species: Gallus gallus
Database: Gene Ontology annotations
Description: A protein complex that contains at least TOR (target of rapamycin) and Raptor (regulatory-associated protein of TOR), or orthologs of, in complex with other signaling components. Mediates the phosphorylation and activation of S6K. In Saccharomyces, the complex contains Kog1p, Lst8p, Tco89p, and either Tor1p or Tor2p.
Identifier: GO:0031931
Synonyms: nutrient sensitive complex; rapamycin and nutrient-sensitive TOR complex; TOR complex 1; TORC 1 complex; TORC1
Parent terms: is a TOR complex
Aspect: cellular component
Evidence codes: IBA biological aspect of ancestor; IEA electronic annotation

Genes annotated directly (5):
- LARP1 (La ribonucleoprotein domain family member 1): colocalizes with, IEA
- MLST8 (MTOR associated protein, LST8 homolog): part of, IEA; IBA
- MTOR (mechanistic target of rapamycin): part of, IBA; IEA
- RPTOR (regulatory associated protein of MTOR complex 1): part of, IEA; IBA
- TTI1 (TELO2 interacting protein 1): part of, IEA
